# PC(16:1(9Z)/18:1(11Z))

Organism: Homo sapiens
Source: Harmonizome dataset HMDB Metabolites of Enzymes
Set type: metabolite
Association: protein-metabolite associations by manual literature curation
Measurement: association by literature curation

Genes (77):
PCYT1B, LPCAT1, PLSCR5, PLA2G2F, PLA2G6, ATP9A, SGMS2, PLSCR3, MOGAT2, PLA2G4E, PLA2G4D, PITPNM3, PLA2G4F, SGMS1, PLA2G1B, ATP10D, PITPNA, ATP11C, PLSCR1, APOA5, PLA2G12B, ABCB4, ATP8B2, PLA2G4B, PLA2G2E,
PITPNM1, PLA2G4A, PNPLA6, ATP8B3, ARFGAP1, LRAT, PTDSS1, PLSCR2, LYPLA1, CHPT1, CLC, PLD3, PLB1, PCTP, CHKA, SCGB1A1, PLA2G4C, PLA2G2D, ATP10A, ATP11B, LYPLA2, LPCAT2, PLA2G2C, LCAT, ATP8B1,
ATP10B, PLD2, LPCAT3, PLD4, ATP8B4, PLA2G10, PLA2G2A, PLA2G15, BDH1, PITPNM2, PITPNB, PEBP4, PLA2G3, ATP11A, PEBP1, PEMT, PLSCR4, CEPT1, PLA2G12A, PLTP, PLD1, ATP8A1, ATP8A2, PLD6, PLA2G5,
PCYT1A, PLCD3

Link: http://www.hmdb.ca/metabolites/HMDB08004
